Organism: Homo sapiens
Source: ChEA3 tissue library, endocrine glands
Content: genes co-expressed with the factor in samples of this tissue

Co-expressed genes (300):
SPATA25, DLX2, CDK5R1, RRAGC, MAFG, SLC7A5P1, CRY1, AOC2, SACK1G, ADNP2, OR7E100P, RFPL4A, CREBRF, RP6-99M1.1, PHLDA2, GALR2, SNX8, TNFSF9, RP11-779O18.2, NHLH1, PRNP, OVGP1, GPATCH3, TMED7-TICAM2, ATP6V0E1,
ZNF280A, IQCJ, KRT18P4, MEP1B, GNPDA1, CTSA, CD300LB, RNF114, ZNF207, PPP1R15A, ALOXE3, AMDHD2, VAC14, LRRC37A15P, TFAP2E, DOHH, ZNF670, FKBP15, DVL2, SIRT1, ELK1, CEP295NL, CNTF, SNX32, LINGO3,
ATG14, MCTP1, SMCR8, ATP6V0D1, LSMEM1, TMPRSS11F, SRP72P2, UAP1L1, STX3, MIMS1, UCN2, LRTM3, GADD45B, AC006355.3, KYAT1, LY96, MXD1, ULBP2, ADCY10, SNAPC1, CBARP, VPS18, SLC3A2, MAP3K19, RNF103-CHMP3,
AKAP17BP, THOC6, EPG5, AC006486.9, TMEM95, CTU1, GHC-602D8.2, CLDN19, RELT, GPR176, RP11-14I17.1, AP5Z1, MAP1LC3B, RP11-737O24.3, AC004945.1, TRMT61A, PUM1, RP11-456P18.2, TMEM222, TSC22D2, AKT1S1, IL20, RBM19, RP4-764D2.1, PPT1,
SPMIP9, LATS2, TSC1, ULBP1, SLC7A5P2, CBX5P1, CLCF1, MPP3, PATL1, RLF, GEM, GBA1, LYPD1, AP000350.6, POU4F3, ATG3, ERF, NPTN, SOCS1, GLA, SPATA2, ILRUN, PGAM1P3, ZBTB43, ZNF654,
RAB3B, TRIM75, HEXB, IQCJ-SCHIP1, PEPD, ATG12, NUTM2E, MRPS15P1, MYSM1, GARIN5B, CCNT1, PEA15, ZNF878, ETF1, TEAD1, CTNS, MARK2P6, FNDC11, ZBTB40, YOD1, EIF5, ADAM11, CCDC17, MEX3C, MARK2P8,
GPC5, ZNF35, GGN, TUFT1, CDCP2, TNFRSF10D, SLC35A2, TAF4B, CBX4, RP11-727F15.14, GPR79P, SQSTM1, E2F6P3, THAP1, TBC1D22B, AC093616.4, RP1-92C4.1, FUT5, PLAGL2, NFIL3, OR5AU1, MAP7D2, TP53TG5, PPP2R2A, ELL,
RARA, USP36, OSER1, SLC10A5P1, REXO1L8P, SH2D5, ATF4, TRIM64EP, RNF185, FOLR3, NFKBIB, NEU1, RPL12P24, CEBPB, REC114, KRT18P7, TMBIM6, MEX3B, IL12A, OSBPL8, DUSP3, WDR49, TXLNG, LINC00431, ZSCAN20,
SDAD1P1, ZNF296, FREY1, POLR3D, RP3-391O22.3, GAD2, POU1F1, PLPP4, FOXD1, TOR1B, KLHL21, ATP13A3, ALKBH1, CTD-2540L5.9, RP11-299H22.3, SMG1P2, EFNB2, ZNF322P1, RP5-1049G16.4, PPRC1, TET3, AC007919.18, OSTM1, RP11-468O2.1, ZNF335,
FASTKD5, DPPA2P2, RNF103, ZFYVE1, CWC22, MARK3P3, LRRC8E, H1-6, GNAT1, ZFYVE26, POFUT2, RP11-651J20.1, AC091813.2, SMARCE1P3, RP11-18B3.3, SLC35G6, FBXO28, SLC23A1, ABHD5, GOLGA2P11, FLCN, MBD1, APC2, FNDC7, IRS2,
ZNF79, CD164, FNIP1, RP11-1006G14.5, PIP4P1, MAPRE1, MARK2P17, MED1, RP11-18B3.2, OTUD3, GJA9, TCF24, CTD-2410N18.5, TEX10, MTCO1P4, DRC2, CICP16, SLC25A44, ADAM20, UBTD2, DOK5, CTB-60B18.10, ZNF300, DNA2, RP11-299H22.4,
SNX16, HCFC1, GGCX, DHX34, PAQR3, EPHB2, KCNS1, KDM5C, GOLGA6D, SRFBP1, RP11-61N20.3, UBE2S, SERTAD1, IER5, SEC61A2, AMH, RP11-392O18.2, RPSAP52, TMEM38B, UBALD2, TRIM3, FAM53C, CBL, GABRQ, KLHL26

Transcription factor: SNAI1 (snail family transcriptional repressor 1)
